Retrograde transport at the Trans-Golgi-Network
Rattus norvegicus, Reactome, Enrichment Map gene sets

Identifier: R-RNO-6811440.1
Note: members projected from human orthologs

Genes (44):
Arfip2, Arfrp1, Arl1, Cog1, Cog2, Cog3, Cog4, Cog5, Cog6, Cog7, Cog8, Dbndd2, Gcc1, Gcc2, Golga1, Golga4, Igf2r, M6pr, Napa, Napb, Napg, Nsf, Rab43, Rab6a, Rab6b,
Rab9a, Rab9b, Rabepk, Rgp1, Rhobtb3, Ric1, Scoc, Stx16, Stx6, Tgoln2, Tmf1, Usp6nl, Vamp3, Vamp4, Vps51, Vps52, Vps53, Vps54, Vti1a
